GO term: reticulophagy
Species: Sus scrofa
Database: Gene Ontology annotations
Description: The selective autohagy process in which parts of the endoplasmic reticulum are loaded into autophagosomes, delivered to the vacuole, and degraded in response to changing cellular conditions.
Identifier: GO:0061709
Synonyms: autophagy of the endoplasmic reticulum; autophagy of the ER; endoplasmic reticulum autophagy; ER autophagy; ER-phagy
Parent terms: is a macroautophagy
Aspect: biological process
Evidence codes: IBA biological aspect of ancestor; IEA electronic annotation; ISS sequence or structural similarity

Genes annotated directly (7):
- BNIP3 (BCL2 interacting protein 3): involved in, IBA; IEA
- DDRGK1 (DDRGK domain containing 1): involved in, IEA
- RETREG1 (reticulophagy regulator 1): involved in, IEA; IBA
- RETREG3 (reticulophagy regulator family member 3): involved in, IEA
- STING1 (stimulator of interferon response cGAMP interactor 1): involved in, ISS; IBA; IEA
- UFC1 (ubiquitin-fold modifier conjugating enzyme 1): involved in, IBA; IEA
- UFL1 (UFM1 specific ligase 1): involved in, IBA; IEA

Genes annotated directly: involved in, IBA (12):
A0A5G2QRP7 ATG2A ATG2B ATG9A ATG9B RB1CC1 RETREG2 SNX30 SNX7 ULK1 ULK2 ULK3
